CENPB (centromere protein B)
Homo sapiens, ChEA3, Enrichr query co-occurrence library

Content: the 300 genes that most often appear with the factor in gene lists submitted for enrichment analysis

Co-occurring genes (297):
BHLHE40, NCOA3, ITM2C, DDR2, MRPS12, LRIG1, PRNP, HOOK2, DDOST, DNPEP, MRPS7, DDIT4, AURKB, LGALS1, TRAF3, PXDN, CTDSP2, LMNA, PKN1, FANCA, CDKN1A, PRKCSH, MLF2, JUND, JUNB,
TUBB2A, ACTB, FASN, ALDOA, TXNIP, LY6E, EGR1, CEBPB, CCND1, GDF15, H2AX, TUBB4B, PKM, ARHGDIA, ANXA2, RHOB, GNAI2, CD81, TLE5, PFN1, S100A6, ID3, MT2A, FOS, EHD1,
EPRS1, HSPB1, MARCKSL1, HMGA1, CSTB, JUN, ENO1, PLEC, AHNAK, TUBA1B, MYH9, SQSTM1, TAGLN2, VIM, CKB, GAPDH, RPS2, TRIM28, EEF2, MRPL41, FSCN1, MXD4, RPS9, SH3BGRL3, P4HB,
MTCH1, GRN, CTSB, HSPA8, HSP90AB1, DPYSL2, ID1, CSRP1, POLR1G, LGALS3BP, H1-2, MFGE8, GNB2, S100A10, CALR, LASP1, CFL1, CTSD, SLC7A5, GRINA, TSPO, TOMM40, ZFP36L1, TUBA1A, AKT1,
PABPC1, CST3, KHSRP, CDC25B, SGK1, FTH1, TINAGL1, POLR1B, PTMS, NIBAN2, EMP3, CD151, PDPK1, TPI1, RPS15, RHOC, DNMT1, SNRPB, S100A9, KLF6, NPPC, GPX1, GPX4, THBS1, HHAT,
RPS5, EIF5A, ARPC1B, PTP4A3, SDC4, RPL18, MYL6, CYBA, GNPDA1, SLC25A21, LDHA, IRF2BP2, ABCB1, RPL12, MYC, YBX1, NUCB1, HOOK1, IER3, MAT2A, PIGQ, RPS14, MID1IP1, GNAS, ADRM1,
NFIC, SRSF2, APRT, MKNK2, VEGFB, SLC2A1, BSG, RANGAP1, RPS21, TGFBI, DUSP12, STIP1, PTBP1, NUDC, HNRNPAB, HSP90AA1, CALM3, CARHSP1, CCND3, IFITM3, FKBP8, PLD3, ZFP36, KIF1C, ITGB5,
NOTCH1, DRAP1, SSBP4, CAVIN1, MAZ, FLNA, PCBP1, NHERF1, ACTG1, H1-0, PPDPF, EIF4EBP1, PSMC3, LDLR, FADS1, PUF60, RPS3, TUBB6, LAMC1, PTPRA, MCM7, APOE, NDRG1, CBX6, TUBA1C,
PIGU, HDGF, ECH1, CD9, SLC1A5, CHCHD10, IGFBP4, IVNS1ABP, PPP1R9B, CAPN1, SET, B2M, ID2, ACTN1, MRTFA, PRDX1, DUSP6, KPNB1, HPCAL1, TFRC, TTYH3, ZYX, SRSF6, AGRN, RPLP0,
RABAC1, ACTN4, S100A4, AP2S1, SRCAP, RXRA, MCM3, MCM5, CELSR1, MCM6, H2AZ1, SRMS, EEF1A1, TMEM109, PLPPR3, NUCLEOLIN, TIMP1, ATF4, ATP1B1, COX4I1, BTG1, EIF4G1, UCP2, SERPINH1, SLC18A1,
CYC1, GSN, DCTPP1, NFKBIA, NCOR2, COLEC11, UBE2M, INF2, NOP56, EFHD2, CCND2, SPARC, FEM1C, PLIN3, PHGDH, CIRBP, NFIX, SDF2L1, UBXN1, PPP1R15A, ARPC5, FKBP4, MGST3, SLC25A5, HMG20B,
SLC25A39, ANXA5, CCN1, NAPSA, ATF5, WBP2, SMIM29, BCL2L1, DHCR24, ATP5F1D, HSP90B1, YWHAZ, CAPNS1, MAP2K2, SUN2, RPL13A, COX8A, CAMK2N1, RPS19, ZBTB7A, XBP1P1, RPL36
